# thromboangiitis obliterans

Organism: Xenopus tropicalis
Source: Alliance of Genome Resources disease annotations
Evidence codes: IEA electronic annotation

A non-atherosclerotic, inflammatory thrombotic disease that commonly involves small and medium-sized arteries or veins in the extremities. It is characterized by occlusive THROMBOSIS and FIBROSIS in the vascular wall leading to digital and limb ISCHEMIA and ulcerations. Thromboangiitis obliterans is highly associated with tobacco smoking.

Associated genes (35):
- vcam1 (vascular cell adhesion molecule 1): marker via orthology, IEA based on VCAM1 (Hsa), Vcam1 (Rno)
- azgp1 (provisional) (alpha-2-glycoprotein 1, zinc-binding (provisional)): implicated via orthology, IEA based on HLA-A (Hsa)
- mhc1-uba14 (major histocompatibility complex, class 1, UB alpha chain, subfamily 14): implicated via orthology, IEA based on HLA-A (Hsa)
- mhc1-uba4 (major histocompatibility complex, class 1, UB alpha chain, subfamily 4): implicated via orthology, IEA based on HLA-A (Hsa)
- mhc1-uda (major histocompatibility complex, class 1, UD alpha chain): implicated via orthology, IEA based on HLA-A (Hsa)
- mhc1-uba7.5 (major histocompatibility complex, class 1, UB alpha chain, subfamily 7, member 5): implicated via orthology, IEA based on HLA-A (Hsa)
- mhc1-uba16 (major histocompatibility complex, class 1, UB alpha chain, subfamily 16, member 1): implicated via orthology, IEA based on HLA-A (Hsa)
- mr1l (major histocompatibility complex, class I-related like): implicated via orthology, IEA based on HLA-A (Hsa)
- mhc1-uba7.2 (major histocompatibility complex, class 1, UB alpha chain, subfamily 7, member 2): implicated via orthology, IEA based on HLA-A (Hsa)
- mhc1-uba7.3 (major histocompatibility complex, class 1, UB alpha chain, subfamily 7, member 3): implicated via orthology, IEA based on HLA-A (Hsa)
- mhc1-uba16.3 (major histocompatibility complex, class 1, UB alpha chain, subfamily 16, member 3): implicated via orthology, IEA based on HLA-A (Hsa)
- LOC100490728 (major histocompatibility complex class I-related gene protein-like): implicated via orthology, IEA based on HLA-A (Hsa)
- mhc1-uba7.6 (major histocompatibility complex, class 1, UB alpha chain, subfamily 7, member 6): implicated via orthology, IEA based on HLA-A (Hsa)
- mhc1-uba13 (major histocompatibility complex, class 1, UB alpha chain, subfamily 13, member 1): implicated via orthology, IEA based on HLA-A (Hsa)
- mhc1-uba13.3 (major histocompatibility complex, class 1, UB alpha chain, subfamily 13, member 3): implicated via orthology, IEA based on HLA-A (Hsa)
- mhc1-uba2 (major histocompatibility complex, class 1, UB alpha chain, subfamily 2, member 1): implicated via orthology, IEA based on HLA-A (Hsa)
- mhc1-uba6 (major histocompatibility complex, class 1, UB alpha chain, subfamily 6, member 1): implicated via orthology, IEA based on HLA-A (Hsa)
- mhc1-uba13.5 (major histocompatibility complex, class 1, UB alpha chain, subfamily 13, member 5): implicated via orthology, IEA based on HLA-A (Hsa)
- mhc1-uba2.2 (major histocompatibility complex, class 1, UB alpha chain, subfamily 2, member 2): implicated via orthology, IEA based on HLA-A (Hsa)
- mhc1-uba5 (major histocompatibility complex, class 1, UB alpha chain, subfamily 5): implicated via orthology, IEA based on HLA-A (Hsa)
- crhr1.2 (corticotropin releasing hormone receptor 1, gene 2): marker via orthology, IEA based on Crhr1 (Rno)
- mhc1-uba16.2 (major histocompatibility complex, class 1, UB alpha chain, subfamily 16 member 2): implicated via orthology, IEA based on HLA-A (Hsa)
- mhc1-uba13.4 (major histocompatibility complex, class 1, UB alpha chain, subfamily 13, member 4): implicated via orthology, IEA based on HLA-A (Hsa)
- mhc1-uca (major histocompatibility complex, class 1, UC alpha chain): implicated via orthology, IEA based on HLA-A (Hsa)
- eln1 (tropoelastin 1): marker via orthology, IEA based on ELN (Hsa)
- LOC101734387 (major histocompatibility complex class I-related gene protein-like): implicated via orthology, IEA based on HLA-A (Hsa)
- mhc1-uba15 (major histocompatibility complex, class 1, UB alpha chain, subfamily 15): implicated via orthology, IEA based on HLA-A (Hsa)
- mhc1-uba1.2 (major histocompatibility complex, class 1, UB alpha chain, subfamily 1, member 2): implicated via orthology, IEA based on HLA-A (Hsa)
- mhc1-uba7.4 (major histocompatibility complex, class 1, UB alpha chain, subfamily 7, member 4): implicated via orthology, IEA based on HLA-A (Hsa)
- mhc1-uaa (major histocompatibility complex, class I, UA alpha chain): implicated via orthology, IEA based on HLA-A (Hsa)
- mhc2-dab (major histocompatibility complex, class II, DA beta): implicated via orthology, IEA based on HLA-DRB1 (Hsa)
- mhc1-uba12 (major histocompatibility complex, class 1, UB alpha chain, subfamily 12): implicated via orthology, IEA based on HLA-A (Hsa)
- mhc1-uba13.2 (major histocompatibility complex, class 1, UB alpha chain, subfamily 13, member 2): implicated via orthology, IEA based on HLA-A (Hsa)
- mhc1-uba16.4 (major histocompatibility complex, class 1, UB alpha chain, subfamily 16, member 4): implicated via orthology, IEA based on HLA-A (Hsa)
- ucn (urocortin): implicated via orthology, IEA based on Ucn (Rno)

Identifier: DOID:12918
Synonyms: Buerger's disease; Buerger disease; presenile gangrene; thromboangitis obliterans
Parent terms: is a peripheral vascular disease; is a vasculitis; is a Arterial Occlusive Diseases
